Organism: Homo sapiens
Source: ChEA3, Enrichr query co-occurrence library
Content: the 300 genes that most often appear with the factor in gene lists submitted for enrichment analysis

Co-occurring genes (298):
PXDN, HHAT, LRIG1, HOOK2, TRPS1, ZFHX3, CELSR1, IRS2, BHLHE40, NCOA3, EGR1, CHD6, AHNAK, NFIA, ITM2C, ARID5B, CDKN1A, FOS, JARID2, TRAF3, BCL6, IGF1R, AURKB, SERPINB8, PFKFB3,
PLPPR3, ATXN1, DDIT4, AUTS2, FOSL2, FOXP1, MAML3, JUN, SETBP1, JAG1, ABCA1, DUSP6, ZHX2, BACH2, ZNF608, SATB1, DDR2, MEIS2, NR2F2, SORL1, GLI3, PALLD, KDM6B, VCAN, CRIM1,
CDK6, THBS1, CADM1, TNS3, SULF2, PSD3, PREX1, ZFP36L1, SOX4, PKN1, PTP4A3, CELF2, CREB5, NAV2, NRIP1, DLEC1, DUSP12, ZEB2, BTG2, KLF6, PLXNA2, UTRN, CHD7, PHLDA1, CTDSP2,
HOOK1, DUSP4, CHST11, RAB31, ATP2B4, CCND1, MEIS1, IGFBP5, PRKCSH, PTCH1, TNIK, TEAD1, FAT1, ROBO1, DUSP5, PDE4D, ZSWIM6, TP53INP1, TRIO, PBX1, RREB1, PIK3R1, MRTFA, GSE1, AFF3,
SH3PXD2A, MLF2, KLF9, MAP3K1, NR4A2, DPYSL2, SMIM29, HIVEP2, KDM4B, SVIL, PIGU, NEDD9, RUNX1, SMAD3, NEDD4L, IRS1, CUX1, CHST15, SOX9, NDRG1, FKBP5, FNDC3B, SGK1, POLR1G, FLNB,
MYO10, KLF7, DTNA, NELL2, XYLT1, KCTD12, FOXO1, ZMIZ1, NFIB, ARRDC3, ZEB1, TET2, TCF7L2, MLLT3, FYN, PMEPA1, ID3, TNRC18, TRIB1, ARID1B, ARHGAP26, MCC, GAB2, SRCAP, ASAP1,
PDPK1, HECA, PCDHB16, FOXN3, SLCO3A1, RORA, HDAC9, FANCA, ASPH, RERE, LPP, PRKCA, ST3GAL1, MYC, RPS6KA2, RGS2, IRAK3, IL6R, AGO2, PCSK5, RBM47, YPEL2, ZFP36L2, LCOR, VAV3,
VSIG2, ITPR1, AKAP13, BCL11A, KAT6B, ZBTB20, ARL4C, JUNB, TENT5A, SASH1, ENC1, FGD4, BCL2, HIPK2, FGFR1, SEMA3C, ABHD2, ETS1, CEBPD, TXNIP, IQSEC1, KMT2C, MCTP2, CITED2, CDH2,
NFATC1, COL5A1, PDE4B, DHRS3, TGFBR3, ZNF217, C1D, ABR, LPIN1, RHOB, GATD3, RXRA, AFF1, NRP1, SMARCA2, ITGA6, STC2, MXI1, KIAA1217, SAMD4A, TIAM1, TGFB2, ZFHX4, ARID3A, SLC6A6,
TLE3, VEGFA, FRMD4A, CYFIP2, CD44, NCOR2, NAV1, MGLL, HOOK3, MEF2C, DACH1, PRKCE, LDLRAD4, KLF4, TNFAIP2, MYOF, APBB2, SYNE1, TLE4, ZNF423, CXCR4, TIMP2, GADD45B, TNS1, SLC2A3,
GADD45A, MARCKS, AKAP12, EGFR, TANC2, DAPK1, NBEA, EFNB2, SIPA1L2, MSI2, LMO4, TBC1D9, FOXO3, GDF15, ECE1, SFMBT2, NOTCH2, PELI2, PTPRE, VIM, PDE4DIP, WLS, EPS8, CCND2, SLC7A5,
SESN3, PYGL, IER3, SMAD7, QKI, CPEB2, RAP1GAP2, TRIB2, ABLIM1, EPHA4, GLI2, ID2, NR3C1, LFNG, FN1, ANTXR2, CHSY1, ANKRD11, GRB10, DIP2C, PMAIP1, CEMIP2, MAN1A1

Transcription factor: ZNF516 (zinc finger protein 516)
